# Yaba monkey tumor virus 72L

Organism: Homo sapiens
Source: Enrichr library Virus-Host PPI P-HIPSTer 2020
Set type: human proteins that interact, or are predicted to interact, with a virus or viral protein
Resource: http://phipster.org/

Genes (115):
- ACTN2 (actinin alpha 2)
- APP (amyloid beta precursor protein)
- HOXA1 (homeobox A1)
- KALRN (kalirin RhoGEF kinase)
- PSTPIP1 (proline-serine-threonine phosphatase interacting protein 1)
- STYXL2 (serine/threonine/tyrosine interacting like 2)
- LHX5 (LIM homeobox 5)
- DUX4L7 (double homeobox 4 like 7 (pseudogene))
- DLX6 (distal-less homeobox 6)
- DUX4L6 (double homeobox 4 like 6 (pseudogene))
- FKBP8 (FKBP prolyl isomerase 8)
- HOXA6 (homeobox A6)
- TNNI2 (troponin I2, fast skeletal type)
- SIN3A (SIN3 transcription regulator family member A)
- DUX4L2 (double homeobox 4 like 2 (pseudogene))
- YWHAE (tyrosine 3-monooxygenase/tryptophan 5-monooxygenase activation protein epsilon)
- LIN7C (lin-7 cell polarity scaffold C)
- SIX2 (SIX homeobox 2)
- ACBD7 (acyl-CoA binding domain containing 7)
- RAD23B (RAD23 nucleotide excision repair protein B)
- DUSP13B (dual specificity phosphatase 13B)
- OTX2 (orthodenticle homeobox 2)
- SNX32 (sorting nexin 32)
- TUBG1 (tubulin gamma 1)
- GRB2 (growth factor receptor bound protein 2)
- YWHAQ (tyrosine 3-monooxygenase/tryptophan 5-monooxygenase activation protein theta)
- PTEN (phosphatase and tensin homolog)
- CDK5 (cyclin dependent kinase 5)
- HOMEZ (homeobox and leucine zipper encoding)
- TNNI1 (troponin I1, slow skeletal type)
- MKX (mohawk homeobox)
- DUX4L3 (double homeobox 4 like 3 (pseudogene))
- ZFP69B (ZFP69 zinc finger protein B)
- GTF2A1 (general transcription factor IIA subunit 1)
- PKM (pyruvate kinase M1/2)
- RNF31 (ring finger protein 31)
- DUSP28 (dual specificity phosphatase 28)
- YWHAZ (tyrosine 3-monooxygenase/tryptophan 5-monooxygenase activation protein zeta)
- HOXA9 (homeobox A9)
- VENTX (VENT homeobox)
- MACF1 (microtubule actin crosslinking factor 1)
- PROP1 (PROP paired-like homeobox 1)
- EGFR (epidermal growth factor receptor)
- POU2F1 (POU class 2 homeobox 1)
- DUX4L4 (double homeobox 4 like 4 (pseudogene))
- CDK2 (cyclin dependent kinase 2)
- NKX2-6 (NK2 homeobox 6)
- H2BC1 (H2B clustered histone 1)
- GBX2 (gastrulation brain homeobox 2)
- BRCA1 (BRCA1 DNA repair associated)
- DUSP21 (dual specificity phosphatase 21)
- DUSP1 (dual specificity phosphatase 1)
- PPP5D1P (PPP5 tetratricopeptide repeat domain containing 1, pseudogene)
- ABL1 (ABL proto-oncogene 1, non-receptor tyrosine kinase)
- DUSP10 (dual specificity phosphatase 10)
- PCK1 (phosphoenolpyruvate carboxykinase 1)
- BAG4 (BAG cochaperone 4)
- STAT1 (signal transducer and activator of transcription 1)
- STX1B (syntaxin 1B)
- NKX6-2 (NK6 homeobox 2)
- HMX3 (H6 family homeobox 3)
- SPTA1 (spectrin alpha, erythrocytic 1)
- DUX4L5 (double homeobox 4 like 5 (pseudogene))
- CAND1 (cullin associated and neddylation dissociated 1)
- APOA4 (apolipoprotein A4)
- DR1 (down-regulator of transcription 1)
- SRC (SRC proto-oncogene, non-receptor tyrosine kinase)
- DUSP5 (dual specificity phosphatase 5)
- LHX8 (LIM homeobox 8)
- BAG3 (BAG cochaperone 3)
- TUBA1A (tubulin alpha 1a)
- CERS5 (ceramide synthase 5)
- ADNP2 (ADNP homeobox 2)
- ACTN1 (actinin alpha 1)
- NCOR1 (nuclear receptor corepressor 1)
- EZR (ezrin)
- DBX1 (developing brain homeobox 1)
- CDC27 (cell division cycle 27)
- DUSP4 (dual specificity phosphatase 4)
- DUSP29 (dual specificity phosphatase 29)
- VSX1 (visual system homeobox 1)
- VARS1 (valyl-tRNA synthetase 1)
- SGTA (small glutamine rich tetratricopeptide repeat co-chaperone alpha)
- GSC (goosecoid homeobox)
- NKX2-4 (NK2 homeobox 4)
- HOXC10 (homeobox C10)
- STAT3 (signal transducer and activator of transcription 3)
- OTP (orthopedia homeobox)
- SIX4 (SIX homeobox 4)
- STK25 (serine/threonine kinase 25)
- MIXL1 (Mix paired-like homeobox)
- ARX (aristaless related homeobox)
- PRKACA (protein kinase cAMP-activated catalytic subunit alpha)
- GSK3B (glycogen synthase kinase 3 beta)
- DUSP26 (dual specificity phosphatase 26)
- DMBX1 (diencephalon/mesencephalon homeobox 1)
- GTF2A2 (general transcription factor IIA subunit 2)
- CTNNB1 (catenin beta 1)
- ACTN4 (actinin alpha 4)
- HMX1 (H6 family homeobox 1)
- ESX1 (ESX homeobox 1)
- AHCY (adenosylhomocysteinase)
- NPM1 (nucleophosmin 1)
- DUX4L9 (double homeobox 4 like 9 (pseudogene))
- LRPAP1 (LDL receptor related protein associated protein 1)
- HESX1 (HESX homeobox 1)
- SPTAN1 (spectrin alpha, non-erythrocytic 1)
- ULK3 (unc-51 like kinase 3)
- UBC (ubiquitin C)
- NKX2-5 (NK2 homeobox 5)
- DUX4 (double homeobox 4)
- HOXB1 (homeobox B1)
- HMGXB4 (HMG-box containing 4)
- NKX2-1 (NK2 homeobox 1)
- HSPA4 (heat shock protein family A (Hsp70) member 4)
